familial febrile seizures 11
Homo sapiens, Rat Genome Database disease ontology annotations

A familial febrile seizures that has material basis in homozygous mutation in the CPA6 gene on chromosome 8p13.2.

Identifier: DOID:0111308
Synonyms: familial febrile convulsions 11; FEB11
Parent terms: is a familial febrile seizures
Evidence codes: IAGP association of genotype and phenotype

Genes annotated directly (1):
- CPA6 (carboxypeptidase A6): IAGP from OMIM; IAGP from ClinVar PMID:16199547; IAGP from ClinVar PMID:17576681; 3 more
